Distal 16p11.2 microdeletion syndrome ORPHA:261222
Homo sapiens, Enrichr library Orphanet Augmented 2021

Set type: genes associated with a disease
Resource: http://www.orphadata.org/

Genes (101):
MTA1, PTPN23, SYMPK, FAM193B, DMPK, ZSWIM8, INTS1, CAPN15, MLLT1, SCAF1, ZFTRAF1, SNAPC4, RHOT2, TAB1, MAP2K7, MED25, ZDHHC8, KMT5C, MAN2C1, USF2, FLYWCH1, KAT2A, MAPK8IP3, ARHGAP33, ABCA2,
ENGASE, TSC2, ACAP3, INO80E, CLCN7, PPP1R37, GIGYF1, TMEM259, E4F1, WASH2P, AJM1, CIC, SIN3B, LENG8, MBD6, ULK1, REXO1, FHIP2B, SH2B1, PCED1A, PRRC2A, ZNF865, CRTC1, PCNX3, PLA2G6,
HDAC10, SETD1A, ZMIZ2, TAF1C, BTBD2, UBALD1, PIDD1, MAP3K10, TUBGCP6, TAOK2, FZR1, PTOV1, PRR12, INPP5E, PKD1, SGSM2, NEURL4, ANO8, ATF6B, GLI4, MIB2, TNK2, MZF1, D2HGDH, BRF1,
PPP1R9B, FBRS, SBF1, LZTR1, FBXL19, RXRB, IRF2BP1, KIFC2, TEPSIN, KMT2B, TMEM94, BAG6, ANAPC2, NISCH, CC2D1A, CROCC, SCRIB, ARFGAP1, CLASRP, CICP14, SH3GLB2, PPP1R12C, SCNN1D, SNRNP70, ZNF316,
SPPL2B
